reactive oxygen species biosynthetic process (GO:1903409)
Homo sapiens, miEAA, GO Annotations indirect mature

microRNAs (38):
- hsa-miR-20b-5p
- hsa-miR-6730-5p
- hsa-miR-99a-5p
- hsa-miR-5681a
- hsa-let-7f-5p
- hsa-miR-4746-3p
- hsa-miR-93-5p
- hsa-miR-485-5p
- hsa-miR-4753-5p
- hsa-miR-20a-5p
- hsa-miR-9-5p
- hsa-miR-7977
- hsa-let-7b-5p
- hsa-let-7a-5p
- hsa-miR-377-3p
- hsa-miR-510-3p
- hsa-miR-675-5p
- hsa-miR-24-3p
- hsa-miR-99b-5p
- hsa-miR-6514-3p
- hsa-miR-6847-3p
- hsa-miR-6811-3p
- hsa-miR-764
- hsa-miR-519d-3p
- hsa-miR-214-5p
- hsa-miR-4284
- hsa-miR-7-5p
- hsa-miR-148b-3p
- hsa-miR-4466
- hsa-miR-485-3p
- hsa-miR-383-3p
- hsa-miR-6768-3p
- hsa-miR-193b-3p
- hsa-miR-182-3p
- hsa-miR-106b-5p
- hsa-miR-488-3p
- hsa-miR-335-5p
- hsa-miR-17-5p
